Set: sodium ion transmembrane transport (GO:0035725)
Species: Danio rerio
Database: FishEnrichr library GO Biological Process 2018
Set type: genes annotated to a Gene Ontology biological process

Genes (40):
slc6a4b slc6a9 slc6a19b slc6a11a scn12aa zgc:158427 slc6a8 slc6a1l scn8ab scn1lab si:ch211-283g2 slc6a22 slc6a13 slc6a1b slc6a4a slc6a6a scn8aa scn1laa slc6a2 si:ch211-117c9 slc12a1 slc6a5 slc6a16b slc6a19a.1 slc6a18
si:ch211-225b11 slc6a1a slc12a10 slc6a6b scn4aa slc6a7 slc12a3 slc6a15 slc6a11b scn4ab slc12a2 slc6a16a slc6a14 si:ch211-132b12 slc6a17
